Regulon: GTL1 binding targets (part 1 of 2)
Species: Arabidopsis thaliana
Database: Plant Cistrome DAP-seq (O'Malley et al. 2016)
Family: Trihelix
Product: GT-2-like 1
GEO sample: GSM1925681
Assay: DAP-seq on native, methylated leaf genomic DNA
Peaks: 12164
Target rule: peak summit from 1,000 bp upstream to 200 bp downstream of the gene start

Genes with a peak near their start (4503):
4CL1, 4CL5, 4CL8, 5-FCL, A/N-InvC, AACT1, AAE11, AAE2, AAE3, AAE5, AAP3, AAP7, AAPT2, AAR3, AATP1, ABA4, ABCB1, ABCB12, ABCB14, ABCB2, ABCB28, ABCB7, ABCC10, ABCC8, ABCD1,
ABCE1, ABCF2, ABCG11, ABCG18, ABCG21, ABCG24, ABCG29, ABCG31, ABCG34, ABCG40, ABCI9, ABF1, ABI2, ABI5, ABIL3, ABO3, ABR1, ACA.l, ACA11, ACBP1, ACD2, ACHT4, ACI1, ACP2, ACP3,
ACR4, ACS10, ACS6, ACS7, ACT3, ADA2A, ADF9, ADPG1, ADS1, ADS2, ADS4, ADT4, AFB5, AFH14, AG, AGG3, AGK2, AGL102, AGL13, AGL14, AGL17, AGL23, AGL24, AGL30, AGL33,
AGL34, AGL39, AGL46, AGL48, AGL61, AGL81, AGL86, AGL93, AGL97, AGO10, AGO3, AGO5, AGO6, AGP2, AGP23, AGP3, AGP30, AGP31, AGP4, AGT3, AGY1, AHG1, AHL20, AIB, AIL7,
AILP1, AIR1, AL4, AL7, ALATS, ALC, ALDH22A1, ALDH5F1, ALIS5, ALL1, ALMT12, alpha-ADR, ALY1, AMR1, AMSH3, AMT1;4, AN3, ANNAT3, ANNAT4, AO, AO4, APC1, APC11, APC3, APD1,
APG7, APG8A, APR3, APS2, APT2, APT4, APX5, ARA6, ARABIDILLO-1, ARABIDILLO-2, ARAC9, ARC3, ARF1, ARF10, ARF13, ARF16, ARF19, ARF2, ARF4, ARGAH2, ARI1, ARI13, ARI14, ARI4, ARK3,
ARL1, ARLA1C, ARP1, ARP2, ARR7, ARV1, AS1, ASF1B, ASG1, ASG5, ASG8, ASHH3, ASHH4, ASHR2, ASIL2, ASN1, ASP1, ASP5, AT-HSFA7B, AT-HSFB2B, At17.1, AT1G02210, AT1G02305, AT1G02380, AT1G02575,
AT1G02600, AT1G02700, AT1G02870, AT1G02952, AT1G03340, AT1G03720, AT1G03760, AT1G03890, AT1G03960, AT1G04171, AT1G04330, AT1G04425, AT1G04500, AT1G04680, AT1G04830, AT1G04990, AT1G05140, AT1G05170, AT1G05290, AT1G05540, AT1G05562, AT1G05615, AT1G05770, AT1G05780, AT1G05805,
AT1G05840, AT1G05925, AT1G05930, AT1G05970, AT1G05990, AT1G06050, AT1G06060, AT1G06270, AT1G06320, AT1G06440, AT1G06450, AT1G06840, AT1G06890, AT1G07190, AT1G07700, AT1G07705, AT1G07990, AT1G08170, AT1G08340, AT1G08750, AT1G08870, AT1G08910, AT1G08940, AT1G09510, AT1G09650,
AT1G09794, AT1G09812, AT1G10095, AT1G10100, AT1G10310, AT1G10385, AT1G10390, AT1G10440, AT1G10580, AT1G10640, AT1G10650, AT1G10652, AT1G10745, AT1G10750, AT1G10990, AT1G11060, AT1G11100, AT1G11110, AT1G11125, AT1G11220, AT1G11360, AT1G11362, AT1G11410, AT1G11550, AT1G11700,
AT1G11765, AT1G11860, AT1G11940, AT1G12020, AT1G12030, AT1G12080, AT1G12310, AT1G12320, AT1G12380, AT1G12390, AT1G12620, AT1G13130, AT1G13195, AT1G13390, AT1G13410, AT1G13550, AT1G13605, AT1G13607, AT1G13970, AT1G14190, AT1G14240, AT1G14430, AT1G14455, AT1G14580, AT1G14630,
AT1G14910, AT1G15090, AT1G15370, AT1G15490, AT1G15610, AT1G15670, AT1G15680, AT1G15757, AT1G15760, AT1G15790, AT1G15850, AT1G15860, AT1G16000, AT1G16840, AT1G16858, AT1G16860, AT1G16930, AT1G16940, AT1G17150, AT1G17270, AT1G17330, AT1G17360, AT1G17630, AT1G17665, AT1G17830,
AT1G17930, AT1G18170, AT1G18290, AT1G18660, AT1G18760, AT1G19010, AT1G19290, AT1G19373, AT1G19376, AT1G19394, AT1G19396, AT1G19600, AT1G19680, AT1G19715, AT1G19835, AT1G19960, AT1G20015, AT1G20240, AT1G20250, AT1G20500, AT1G20530, AT1G20640, AT1G20735, AT1G20823, AT1G20870,
AT1G20875, AT1G20890, AT1G20910, AT1G20967, AT1G20970, AT1G21010, AT1G21050, AT1G21090, AT1G21320, AT1G21323, AT1G21440, AT1G21740, AT1G21864, AT1G21940, AT1G21950, AT1G21960, AT1G21975, AT1G22060, AT1G22140, AT1G22230, AT1G22250, AT1G22440, AT1G22630, AT1G22700, AT1G22720,
AT1G22730, AT1G22767, AT1G23000, AT1G23050, AT1G23149, AT1G23150, AT1G23160, AT1G23170, AT1G23200, AT1G23270, AT1G23390, AT1G23510, AT1G23650, AT1G23680, AT1G23780, AT1G23790, AT1G23910, AT1G24000, AT1G24010, AT1G24300, AT1G24570, AT1G24650, AT1G25275, AT1G25300, AT1G25400,
AT1G25472, AT1G25570, AT1G25682, AT1G26240, AT1G26270, AT1G26620, AT1G26761, AT1G26790, AT1G26795, AT1G26797, AT1G26798, AT1G26916, AT1G26930, AT1G27040, AT1G27090, AT1G27120, AT1G27210, AT1G27220, AT1G27250, AT1G27430, AT1G27750, AT1G27820, AT1G27921, AT1G28080, AT1G28100,
AT1G28160, AT1G28190, AT1G28260, AT1G28395, AT1G28695, AT1G28770, AT1G29020, AT1G29090, AT1G29100, AT1G29530, AT1G29540, AT1G29580, AT1G29630, AT1G29640, AT1G29950, AT1G29951, AT1G29952, AT1G30016, AT1G30080, AT1G30090, AT1G30130, AT1G30160, AT1G30170, AT1G30320, AT1G30455,
AT1G30580, AT1G30630, AT1G30640, AT1G30710, AT1G30720, AT1G30755, AT1G30925, AT1G30972, AT1G31090, AT1G31175, AT1G31258, AT1G31270, AT1G31540, AT1G31730, AT1G31840, AT1G31875, AT1G32140, AT1G32220, AT1G32360, AT1G32580, AT1G32760, AT1G33250, AT1G33470, AT1G33607, AT1G33610,
AT1G33700, AT1G33710, AT1G33770, AT1G33820, AT1G33880, AT1G34010, AT1G34320, AT1G34470, AT1G34490, AT1G34500, AT1G34560, AT1G34640, AT1G35170, AT1G35210, AT1G35250, AT1G35516, AT1G35630, AT1G36050, AT1G36150, AT1G36350, AT1G36510, AT1G36675, AT1G36730, AT1G36732, AT1G36940,
AT1G36970, AT1G37007, AT1G37010, AT1G42525, AT1G42960, AT1G42980, AT1G43005, AT1G43630, AT1G43666, AT1G43860, AT1G44120, AT1G44125, AT1G44674, AT1G44890, AT1G44940, AT1G45015, AT1G45207, AT1G45243, AT1G46840, AT1G46912, AT1G46984, AT1G47265, AT1G47389, AT1G47410, AT1G47670,
AT1G47680, AT1G47770, AT1G47820, AT1G48230, AT1G48330, AT1G48745, AT1G48870, AT1G48912, AT1G48953, AT1G49290, AT1G49420, AT1G49475, AT1G49560, AT1G49610, AT1G49680, AT1G49750, AT1G49830, AT1G49832, AT1G49840, AT1G49952, AT1G49960, AT1G49980, AT1G50060, AT1G50070, AT1G50100,
AT1G50140, AT1G50390, AT1G50400, AT1G50575, AT1G50580, AT1G50590, AT1G50603, AT1G50659, AT1G50660, AT1G51120, AT1G51250, AT1G51350, AT1G51530, AT1G51538, AT1G51645, AT1G51770, AT1G52170, AT1G52180, AT1G52190, AT1G52300, AT1G52350, AT1G52360, AT1G52415, AT1G52420, AT1G52565,
AT1G52615, AT1G52618, AT1G52620, AT1G52680, AT1G52900, AT1G53040, AT1G53070, AT1G53285, AT1G53380, AT1G53400, AT1G53420, AT1G53430, AT1G53625, AT1G53690, AT1G53935, AT1G53980, AT1G54095, AT1G54215, AT1G54280, AT1G54310, AT1G54450, AT1G54640, AT1G54790, AT1G54820, AT1G54980,
AT1G55030, AT1G55045, AT1G55050, AT1G55260, AT1G55270, AT1G55360, AT1G55525, AT1G55535, AT1G55615, AT1G55805, AT1G55820, AT1G56100, AT1G56210, AT1G56220, AT1G56385, AT1G56400, AT1G56423, AT1G56553, AT1G56610, AT1G57540, AT1G57550, AT1G57620, AT1G57660, AT1G57760, AT1G58025,
AT1G58090, AT1G58170, AT1G59660, AT1G60060, AT1G60380, AT1G60410, AT1G60420, AT1G60590, AT1G61270, AT1G61280, AT1G61330, AT1G61353, AT1G61400, AT1G61600, AT1G61620, AT1G61710, AT1G61730, AT1G61840, AT1G61910, AT1G62030, AT1G62060, AT1G62070, AT1G62240, AT1G62320, AT1G62420,
AT1G62422, AT1G62770, AT1G62863, AT1G62870, AT1G62880, AT1G63070, AT1G63110, AT1G63250, AT1G63295, AT1G63410, AT1G63430, AT1G63660, AT1G63820, AT1G63830, AT1G64065, AT1G64140, AT1G64142, AT1G64180, AT1G64235, AT1G64290, AT1G64330, AT1G64355, AT1G64540, AT1G64590, AT1G64610,
AT1G64680, AT1G64710, AT1G64760, AT1G64880, AT1G65010, AT1G65110, AT1G65295, AT1G65370, AT1G65560, AT1G65780, AT1G65820, AT1G65830, AT1G65950, AT1G66020, AT1G66045, AT1G66110, AT1G66180, AT1G66420, AT1G66855, AT1G66860, AT1G67025, AT1G67130, AT1G67238, AT1G67250, AT1G67310,
AT1G67340, AT1G67510, AT1G67590, AT1G67640, AT1G67750, AT1G67780, AT1G67850, AT1G67875, AT1G68160, AT1G68250, AT1G68340, AT1G68350, AT1G68360, AT1G68552, AT1G68568, AT1G68570, AT1G68600, AT1G68620, AT1G68730, AT1G68780, AT1G68820, AT1G68930, AT1G68960, AT1G69060, AT1G69070,
AT1G69150, AT1G69170, AT1G69250, AT1G69252, AT1G69360, AT1G69420, AT1G69460, AT1G69470, AT1G69510, AT1G69587, AT1G69610, AT1G69800, AT1G69818, AT1G69825, AT1G69828, AT1G70020, AT1G70050, AT1G70150, AT1G70220, AT1G70380, AT1G70500, AT1G70640, AT1G70750, AT1G70780, AT1G70782,
AT1G70970, AT1G71020, AT1G71070, AT1G71110, AT1G71420, AT1G71430, AT1G71528, AT1G71690, AT1G71710, AT1G71840, AT1G71866, AT1G71870, AT1G71900, AT1G71910, AT1G71980, AT1G72010, AT1G72070, AT1G72080, AT1G72090, AT1G72140, AT1G72141, AT1G72210, AT1G72220, AT1G72410, AT1G72416,
AT1G72460, AT1G72760, AT1G72820, AT1G73050, AT1G73200, AT1G73325, AT1G73510, AT1G73550, AT1G73580, AT1G73810, AT1G74150, AT1G74205, AT1G74220, AT1G74350, AT1G74360, AT1G74370, AT1G74440, AT1G74460, AT1G74470, AT1G74630, AT1G74860, AT1G75050, AT1G75060, AT1G75070, AT1G75090,
AT1G75260, AT1G75370, AT1G75388, AT1G75420, AT1G75620, AT1G75770, AT1G75800, AT1G75970, AT1G76110, AT1G76140, AT1G76210, AT1G76220, AT1G76270, AT1G76440, AT1G76450, AT1G76600, AT1G76660, AT1G76800, AT1G76878, AT1G76880, AT1G76965, AT1G76994, AT1G77150, AT1G77460, AT1G77610,
AT1G77620, AT1G77640, AT1G77790, AT1G77800, AT1G77890, AT1G78140, AT1G78150, AT1G78400, AT1G78410, AT1G78460, AT1G78810, AT1G78820, AT1G79130, AT1G79390, AT1G79660, AT1G80120, AT1G80133, AT1G80280, AT1G80580, AT2G01023, AT2G01210, AT2G01410, AT2G01480, AT2G01510, AT2G01690,
AT2G01710, AT2G01800, AT2G01913, AT2G01990, AT2G02060, AT2G02515, AT2G02590, AT2G02880, AT2G02890, AT2G02900, AT2G03230, AT2G03250, AT2G03430, AT2G03490, AT2G03500, AT2G03505, AT2G03510, AT2G03931, AT2G03932, AT2G03936, AT2G03955, AT2G04045, AT2G04063, AT2G04220, AT2G04280,
AT2G04520, AT2G04800, AT2G04810, AT2G05050, AT2G05230, AT2G05260, AT2G05330, AT2G05500, AT2G05530, AT2G05540, AT2G05590, AT2G05642, AT2G05760, AT2G05914, AT2G06095, AT2G07120, AT2G07240, AT2G07280, AT2G07363, AT2G07750, AT2G07760, AT2G10020, AT2G10537, AT2G10608, AT2G10940,
AT2G12646, AT2G13125, AT2G13295, AT2G13450, AT2G13463, AT2G13510, AT2G13542, AT2G13900, AT2G14290, AT2G14635, AT2G14690, AT2G14692, AT2G14700, AT2G14710, AT2G14830, AT2G14846, AT2G14878, AT2G15000, AT2G15025, AT2G15270, AT2G15325, AT2G15555, AT2G15560, AT2G15695, AT2G15770,
AT2G15980, AT2G16005, AT2G16015, AT2G16050, AT2G16200, AT2G16360, AT2G16380, AT2G16405, AT2G16490, AT2G16505, AT2G16835, AT2G16890, AT2G16980, AT2G17033, AT2G17036, AT2G17060, AT2G17320, AT2G17540, AT2G17723, AT2G17760, AT2G17850, AT2G17880, AT2G17920, AT2G18070, AT2G18090,
AT2G18140, AT2G18590, AT2G18690, AT2G18890, AT2G18940, AT2G19010, AT2G19050, AT2G19080, AT2G19150, AT2G19180, AT2G19220, AT2G19230, AT2G19360, AT2G19390, AT2G19630, AT2G19740, AT2G20060, AT2G20150, AT2G20270, AT2G20360, AT2G20390, AT2G20400, AT2G20465, AT2G20500, AT2G20595,
AT2G20597, AT2G20605, AT2G20616, AT2G20618, AT2G20720, AT2G20721, AT2G20722, AT2G20723, AT2G20870, AT2G20920, AT2G20921, AT2G21130, AT2G21180, AT2G21187, AT2G21188, AT2G21190, AT2G21195, AT2G21230, AT2G21235, AT2G21237, AT2G21300, AT2G21380, AT2G21420, AT2G21440, AT2G21480,
AT2G21500, AT2G21560, AT2G21570, AT2G21670, AT2G21680, AT2G21850, AT2G22070, AT2G22122, AT2G22426, AT2G22482, AT2G22530, AT2G22600, AT2G22620, AT2G22821, AT2G22930, AT2G23067, AT2G23270, AT2G23440, AT2G23450, AT2G23520, AT2G23530, AT2G23540, AT2G23672, AT2G23700, AT2G23780,
AT2G23950, AT2G23970, AT2G24170, AT2G24310, AT2G24330, AT2G24350, AT2G24440, AT2G24545, AT2G24615, AT2G24617, AT2G24645, AT2G24696, AT2G24755, AT2G24780, AT2G24830, AT2G24834, AT2G24970, AT2G25010, AT2G25185, AT2G25190, AT2G25270, AT2G25430, AT2G25520, AT2G25690, AT2G25720,
AT2G25800, AT2G25920, AT2G25970, AT2G26100, AT2G26110, AT2G26190, AT2G26240, AT2G26340, AT2G26680, AT2G26692, AT2G26730, AT2G26750, AT2G26810, AT2G26882, AT2G26940, AT2G26970, AT2G27180, AT2G27229, AT2G27430, AT2G27505, AT2G27520, AT2G27680, AT2G27780, AT2G27790, AT2G27830,
AT2G27940, AT2G27950, AT2G28010, AT2G28080, AT2G28150, AT2G28220, AT2G28310, AT2G28330, AT2G28540, AT2G28671, AT2G28690, AT2G28790, AT2G29000, AT2G29065, AT2G29670, AT2G30120, AT2G30160, AT2G30300, AT2G30310, AT2G30350, AT2G30430, AT2G30670, AT2G30690, AT2G30780, AT2G30840,
AT2G30850, AT2G30940, AT2G30960, AT2G30984, AT2G31218, AT2G31220, AT2G31390, AT2G31432, AT2G31740, AT2G31820, AT2G32020, AT2G32240, AT2G32275, AT2G32280, AT2G32350, AT2G32415, AT2G32795, AT2G33006, AT2G33010, AT2G33090, AT2G33180, AT2G33300, AT2G33435, AT2G33490, AT2G33520,
AT2G33690, AT2G33710, AT2G33845, AT2G34185, AT2G34186, AT2G34190, AT2G34250, AT2G34350, AT2G34370, AT2G34480, AT2G34585, AT2G34610, AT2G34800, AT2G34910, AT2G35140, AT2G35208, AT2G35380, AT2G35470, AT2G35480, AT2G35730, AT2G36410, AT2G36440, AT2G36570, AT2G36571, AT2G36580,
AT2G36810, AT2G36815, AT2G36980, AT2G37030, AT2G37035, AT2G37120, AT2G37130, AT2G37200, AT2G37362, AT2G37435, AT2G37520, AT2G37530, AT2G37540, AT2G37810, AT2G37820, AT2G37960, AT2G38250, AT2G38255, AT2G38950, AT2G39300, AT2G39590, AT2G39600, AT2G39610, AT2G39710, AT2G39725,
AT2G39795, AT2G39920, AT2G39980, AT2G40233, AT2G40480, AT2G40510, AT2G40630, AT2G40800, AT2G40995, AT2G41050, AT2G41060, AT2G41225, AT2G41380, AT2G41450, AT2G41475, AT2G41480, AT2G41670, AT2G41710, AT2G41820, AT2G41830, AT2G41870, AT2G42030, AT2G42040, AT2G42080, AT2G42290,
AT2G42300, AT2G42330, AT2G42365, AT2G42550, AT2G42885, AT2G42960, AT2G42980, AT2G42990, AT2G43090, AT2G43110, AT2G43261, AT2G43300, AT2G43310, AT2G43440, AT2G43450, AT2G43730, AT2G43740, AT2G43800, AT2G43860, AT2G43880, AT2G43945, AT2G44020, AT2G44030, AT2G44090, AT2G44140,
AT2G44250, AT2G44300, AT2G44304, AT2G44310, AT2G44410, AT2G44430, AT2G44510, AT2G44670, AT2G45100, AT2G45120, AT2G45340, AT2G45540, AT2G45620, AT2G45685, AT2G46000, AT2G46040, AT2G46050, AT2G46140, AT2G46250, AT2G46380, AT2G46535, AT2G46540, AT2G46550, AT2G46620, AT2G46690,
AT2G46900, AT2G47050, AT2G47280, AT2G47320, AT2G47330, AT2G47340, AT2G47440, AT2G47530, AT2G47550, AT2G47660, AT2G47710, AT2G47720, AT2G47820, AT2G47830, AT2G48000, AT3G01230, AT3G01325, AT3G01350, AT3G01620, AT3G01630, AT3G01690, AT3G02160, AT3G02242, AT3G02315, AT3G02320,
AT3G02400, AT3G02620, AT3G02650, AT3G02740, AT3G02880, AT3G02890, AT3G03040, AT3G03410, AT3G03420, AT3G03580, AT3G03626, AT3G03670, AT3G03790, AT3G03880, AT3G03970, AT3G03980, AT3G04140, AT3G04150, AT3G04270, AT3G04350, AT3G04470, AT3G04721, AT3G04860, AT3G04930, AT3G05165,
AT3G05540, AT3G05545, AT3G05550, AT3G05570, AT3G05610, AT3G05620, AT3G05625, AT3G05730, AT3G05860, AT3G05990, AT3G06142, AT3G06200, AT3G06220, AT3G06270, AT3G06570, AT3G06620, AT3G06750, AT3G06778, AT3G06868, AT3G06920, AT3G07115, AT3G07120, AT3G07185, AT3G07500, AT3G07540,
AT3G07660, AT3G07670, AT3G07750, AT3G07760, AT3G07930, AT3G07950, AT3G08030, AT3G08600, AT3G08610, AT3G08620, AT3G08670, AT3G08762, AT3G09000, AT3G09100, AT3G09330, AT3G09950, AT3G09960, AT3G09980, AT3G10240, AT3G10526, AT3G10590, AT3G10815, AT3G10820, AT3G10880, AT3G11150,
AT3G11160, AT3G11180, AT3G11370, AT3G11402, AT3G11405, AT3G11600, AT3G11880, AT3G11950, AT3G11960, AT3G12420, AT3G12470, AT3G12760, AT3G12830, AT3G12835, AT3G12850, AT3G12860, AT3G12910, AT3G13010, AT3G13226, AT3G13228, AT3G13240, AT3G13310, AT3G13370, AT3G13610, AT3G13650,
AT3G13880, AT3G13980, AT3G14075, AT3G14200, AT3G14220, AT3G14280, AT3G14380, AT3G14600, AT3G14740, AT3G14780, AT3G15040, AT3G15440, AT3G15450, AT3G15530, AT3G15570, AT3G15590, AT3G15604, AT3G15605, AT3G15830, AT3G15860, AT3G15870, AT3G15900, AT3G16020, AT3G16060, AT3G16230,
AT3G16280, AT3G16560, AT3G16650, AT3G16670, AT3G16712, AT3G16851, AT3G16880, AT3G17060, AT3G17080, AT3G17370, AT3G17550, AT3G17560, AT3G17710, AT3G17740, AT3G17750, AT3G17800, AT3G17940, AT3G17950, AT3G17998, AT3G18180, AT3G18260, AT3G18410, AT3G18620, AT3G18773, AT3G18900,
AT3G19080, AT3G19235, AT3G19300, AT3G19310, AT3G19360, AT3G19440, AT3G19520, AT3G19540, AT3G19680, AT3G19850, AT3G19895, AT3G19920, AT3G19940, AT3G20260, AT3G20270, AT3G20300, AT3G20340, AT3G20590, AT3G20690, AT3G20898, AT3G20920, AT3G20930, AT3G21100, AT3G21330, AT3G21360,
AT3G21670, AT3G22070, AT3G22100, AT3G22180, AT3G22415, AT3G22520, AT3G22810, AT3G22845, AT3G22870, AT3G22920, AT3G22968, AT3G22970, AT3G23020, AT3G23060, AT3G23090, AT3G23175, AT3G23180, AT3G23200, AT3G23450, AT3G23530, AT3G23650, AT3G23750, AT3G23760, AT3G23770, AT3G23930,
AT3G23940, AT3G24180, AT3G24240, AT3G24460, AT3G24640, AT3G24700, AT3G24790, AT3G24840, AT3G24860, AT3G25030, AT3G25060, AT3G25150, AT3G25190, AT3G25490, AT3G25577, AT3G25580, AT3G25600, AT3G25610, AT3G25660, AT3G25727, AT3G25750, AT3G25810, AT3G26000, AT3G26100, AT3G26360,
AT3G26370, AT3G26460, AT3G26470, AT3G26616, AT3G26700, AT3G26720, AT3G26742, AT3G26800, AT3G26922, AT3G26935, AT3G26950, AT3G27090, AT3G27328, AT3G27350, AT3G27390, AT3G27416, AT3G27420, AT3G27470, AT3G27500, AT3G27570, AT3G27610, AT3G27700, AT3G27870, AT3G27990, AT3G28200,
AT3G28310, AT3G28410, AT3G28440, AT3G28480, AT3G28610, AT3G28640, AT3G28660, AT3G28690, AT3G28790, AT3G28880, AT3G29180, AT3G29230, AT3G29260, AT3G29270, AT3G29300, AT3G29580, AT3G29797, AT3G29830, AT3G30230, AT3G30235, AT3G30247, AT3G30380, AT3G30390, AT3G30460, AT3G30540,
AT3G30730, AT3G30778, AT3G30805, AT3G31430, AT3G31910, AT3G32036, AT3G32090, AT3G32130, AT3G32904, AT3G32920, AT3G32930, AT3G36659, AT3G42050, AT3G42565, AT3G42628, AT3G42630, AT3G42660, AT3G42770, AT3G42850, AT3G42860, AT3G42870, AT3G43170, AT3G43220, AT3G43270, AT3G43431,
AT3G43490, AT3G43540, AT3G43550, AT3G43570, AT3G43590, AT3G43660, AT3G43670, AT3G43900, AT3G44090, AT3G44120, AT3G44150, AT3G44160, AT3G44190, AT3G44370, AT3G44510, AT3G44710, AT3G44716, AT3G44780, AT3G44784, AT3G44785, AT3G44790, AT3G44850, AT3G44940, AT3G44950, AT3G45110,
AT3G45200, AT3G45210, AT3G45330, AT3G45525, AT3G45530, AT3G45540, AT3G45690, AT3G45740, AT3G46080, AT3G46270, AT3G46280, AT3G46430, AT3G46490, AT3G46540, AT3G46860, AT3G46890, AT3G46901, AT3G46990, AT3G47080, AT3G47110, AT3G47200, AT3G47341, AT3G47580, AT3G47800, AT3G47830,
AT3G48070, AT3G48180, AT3G48208, AT3G48209, AT3G48380, AT3G48450, AT3G48510, AT3G48570, AT3G48710, AT3G48745, AT3G48860, AT3G48940, AT3G49000, AT3G49050, AT3G49055, AT3G49142, AT3G49150, AT3G49210, AT3G49307, AT3G49310, AT3G49350, AT3G49480, AT3G49550, AT3G49601, AT3G49630,
AT3G49640, AT3G49650, AT3G49810, AT3G50050, AT3G50150, AT3G50290, AT3G50570, AT3G50650, AT3G50695, AT3G50720, AT3G50730, AT3G50790, AT3G50880, AT3G50925, AT3G50940, AT3G51010, AT3G51075, AT3G51140, AT3G51210, AT3G51290, AT3G51440, AT3G51500, AT3G51870, AT3G51940, AT3G52030,
AT3G52240, AT3G52250, AT3G52260, AT3G52350, AT3G52480, AT3G52500, AT3G52610, AT3G52742, AT3G52790, AT3G52990, AT3G53342, AT3G53400, AT3G53402, AT3G53630, AT3G53740, AT3G53940, AT3G53965, AT3G53970, AT3G54060, AT3G54070, AT3G54100, AT3G54190, AT3G54200, AT3G54550, AT3G55020,
AT3G55060, AT3G55070, AT3G55430, AT3G55550, AT3G55590, AT3G55650, AT3G55665, AT3G55672, AT3G55677, AT3G55680, AT3G55690, AT3G55710, AT3G55810, AT3G55820, AT3G56010, AT3G56060, AT3G56408, AT3G56550, AT3G56670, AT3G56680, AT3G56760, AT3G56770, AT3G56780, AT3G56810, AT3G57020,
AT3G57120, AT3G57160, AT3G57250, AT3G57280, AT3G57400, AT3G57470, AT3G57700, AT3G57880, AT3G57890, AT3G57958, AT3G57990, AT3G58050, AT3G58130, AT3G58200, AT3G58250, AT3G58260, AT3G58300, AT3G58570, AT3G58770, AT3G58795, AT3G59000, AT3G59130, AT3G59200, AT3G59290, AT3G59300,
AT3G59415, AT3G59470, AT3G59480, AT3G59580, AT3G59590, AT3G59650, AT3G59680, AT3G59926, AT3G59950, AT3G60090, AT3G60300, AT3G60320, AT3G60420, AT3G60450, AT3G60560, AT3G60580, AT3G60670, AT3G60800, AT3G60810, AT3G60961, AT3G61118, AT3G61170, AT3G61200, AT3G61480, AT3G61660,
AT3G61670, AT3G61700, AT3G61898, AT3G61920, AT3G61930, AT3G62010, AT3G62110, AT3G62260, AT3G62336, AT3G62499, AT3G62650, AT3G62710, AT3G62730, AT3G62735, AT3G62790, AT3G62900, AT3G62970, AT3G62988, AT3G62990, AT3G63020, AT3G63320, AT3G63340, AT3G66654, AT4G00070, AT4G00130,
AT4G00250, AT4G00755, AT4G00872, AT4G00940, AT4G00990, AT4G01000, AT4G01020, AT4G01090, AT4G01130, AT4G01595, AT4G01600, AT4G01703, AT4G01920, AT4G01935, AT4G02040, AT4G02100, AT4G02360, AT4G02450, AT4G02480, AT4G02540, AT4G02610, AT4G02733, AT4G02830, AT4G02900, AT4G03200,
AT4G03565, AT4G03635, AT4G03740, AT4G03827, AT4G04630, AT4G04750, AT4G05018, AT4G05080, AT4G05250, AT4G05260, AT4G05265, AT4G05490, AT4G05497, AT4G05630, AT4G06536, AT4G06676, AT4G06688, AT4G06701, AT4G06744, AT4G07825, AT4G08039, AT4G08210, AT4G08230, AT4G08310, AT4G08330,
AT4G08360, AT4G08395, AT4G08410, AT4G08455, AT4G08460, AT4G08510, AT4G08520, AT4G08570, AT4G08580, AT4G08593, AT4G08690, AT4G08691, AT4G08780, AT4G08790, AT4G08800, AT4G08850, AT4G08869, AT4G08876, AT4G08910, AT4G08967, AT4G09012, AT4G09170, AT4G09660, AT4G09860, AT4G09965,
AT4G09970, AT4G10130, AT4G10140, AT4G10160, AT4G10210, AT4G10265, AT4G10270, AT4G10280, AT4G10290, AT4G10450, AT4G10470, AT4G10500, AT4G10507, AT4G10613, AT4G10650, AT4G10860, AT4G10955, AT4G10970, AT4G11100, AT4G11170, AT4G11430, AT4G11521, AT4G11560, AT4G11570, AT4G11810,
AT4G11910, AT4G11911, AT4G11930, AT4G12060, AT4G12240, AT4G12450, AT4G12500, AT4G12617, AT4G12650, AT4G12670, AT4G12810, AT4G12870, AT4G12900, AT4G13000, AT4G13190, AT4G13230, AT4G13261, AT4G13265, AT4G13266, AT4G13270, AT4G13320, AT4G13330, AT4G13450, AT4G13530, AT4G13550,
AT4G13575, AT4G13580, AT4G13590, AT4G13690, AT4G13710, AT4G13760, AT4G13790, AT4G14000, AT4G14020, AT4G14050, AT4G14060, AT4G14240, AT4G14301, AT4G14350, AT4G14358, AT4G14403, AT4G14620, AT4G14622, AT4G14720, AT4G15000, AT4G15080, AT4G15140, AT4G15160, AT4G15270, AT4G15390,
AT4G15460, AT4G15545, AT4G15610, AT4G15680, AT4G15960, AT4G16024, AT4G16146, AT4G16150, AT4G16200, AT4G16215, AT4G16442, AT4G16444, AT4G16451, AT4G16530, AT4G16560, AT4G16650, AT4G16765, AT4G16835, AT4G17085, AT4G17100, AT4G17280, AT4G17453, AT4G17470, AT4G17480, AT4G17520,
AT4G17713, AT4G17810, AT4G17960, AT4G18030, AT4G18180, AT4G18250, AT4G18260, AT4G18340, AT4G18372, AT4G18375, AT4G18590, AT4G18690, AT4G19050, AT4G19110, AT4G19112, AT4G19150, AT4G19420, AT4G19450, AT4G19500, AT4G19510, AT4G19530, AT4G19570, AT4G19950, AT4G20150, AT4G20160
